Organism: Homo sapiens
Source: Harmonizome dataset GeneSigDB Published Gene Signatures
Set type: PubMedID
Association: gene-PubMedID associations by PubMedID of publication reporting gene signature
Measurement: association by data aggregation

Genes (55):
ACOX1, ATP1B2, BLVRA, CCND1, CCNG1, CCNG2, CD2AP, CDH2, CLPP, COX7A1, DEFA3, DNAJA2, EFEMP1, EPB41, FBXO21, FLNA, FMO3, FSCN2, H4C3, HNF4A, HNRNPDL, INHBB, KLK10, KLRC2, MSH4,
MTMR8, MYB, MYL1, NFATC4, NPR2, NR2C1, PAX5, PDE3A, PGK1, PPT2, PREP, PTGDS, RFNG, RPL11, RPL17, RPL4, RPS21, RPS27A, S100A2, S100A4, SEMA6C, SLC10A1, SLC25A6, SLC35G6, TNFRSF10B,
TREX1, TULP3, UCN, UGT2B15, VAMP3

Set: 16341039-TableS8
Study: PMID:16341039
Link: http://genesigdb.org/genesigdb/signaturedetail.jsp?signatureId=16341039-TableS8
